# portal hypertension

Organism: Rattus norvegicus
Source: Alliance of Genome Resources disease annotations
Evidence codes: IDA direct assay; IEA electronic annotation; IEP expression pattern; IMP mutant phenotype

Abnormal increase of resistance to blood flow within the hepatic PORTAL SYSTEM, frequently seen in LIVER CIRRHOSIS and conditions with obstruction of the PORTAL VEIN.

Associated genes (49):
- Bdkrb2 (bradykinin receptor B2): implicated, IMP PMID:19950773
- Jak2 (Janus kinase 2): implicated, IMP PMID:26385087 | implicated via orthology, IEA based on JAK2 (Hsa)
- Avpr1a (arginine vasopressin receptor 1A): marker via orthology, IEA based on AVPR1A (Hsa)
- Gch1 (GTP cyclohydrolase 1): marker, IEP PMID:35004731
- Dusp1 (dual specificity phosphatase 1): marker, IEP PMID:11758828; IEP PMID:11679970
- Nr1h4 (nuclear receptor subfamily 1, group H, member 4): implicated, IMP PMID:19418582
- Tnf (tumor necrosis factor): marker, IEP PMID:9834372; IEP PMID:9198288 | implicated, IMP PMID:10070045; IMP PMID:9537427; IMP PMID:7875478
- Mapk1 (mitogen activated protein kinase 1): implicated, IDA PMID:11259371
- Edn1 (endothelin 1): implicated, IDA PMID:17214938
- Gimap5 (GTPase, IMAP family member 5): implicated via orthology, IEA based on GIMAP5 (Hsa)
- Prl (prolactin): implicated, IDA PMID:17119344
- Ren (renin): implicated via orthology, IEA based on REN (Hsa)
- Th (tyrosine hydroxylase): marker, IEP PMID:19968782
- Avp (arginine vasopressin): implicated, IMP PMID:18987488
- Ptgs2 (prostaglandin-endoperoxide synthase 2): implicated, IMP PMID:17876871
- Ednrb (endothelin receptor type B): implicated, IMP PMID:17214938
- Fgfr2 (fibroblast growth factor receptor 2): marker, IEP PMID:8644008
- Ccl12 (C-C motif chemokine ligand 12): marker via orthology, IEA based on CCL2 (Hsa)
- Nos3 (nitric oxide synthase 3): marker, IEP PMID:29263339; IEP PMID:10889169 | implicated, IDA PMID:16142243
- Mtor (mechanistic target of rapamycin kinase): implicated, IMP PMID:24404143
- Ednra (endothelin receptor type A): implicated, IMP PMID:17214938
- Ccl2 (C-C motif chemokine ligand 2): marker via orthology, IEA based on CCL2 (Hsa)
- Vash1 (vasohibin 1): implicated via orthology, IEA based on VASH1 (Hsa) | marker, IEP PMID:24390792
- Arrb2 (arrestin, beta 2): marker via orthology, IEA based on ARRB2 (Hsa) | marker, IEP PMID:24719556
- Alox5 (arachidonate 5-lipoxygenase): implicated, IDA PMID:11832453
- Hsp90aa1 (heat shock protein 90 alpha family class A member 1): marker, IEP PMID:19383083
- Cpeb4 (cytoplasmic polyadenylation element binding protein 4): marker via orthology, IEA based on CPEB4 (Hsa)
- Ngfr (nerve growth factor receptor): marker, IEP PMID:22292477
- Pik3r1 (phosphoinositide-3-kinase regulatory subunit 1): implicated, IDA PMID:11826414
- Vegfa (vascular endothelial growth factor A): marker, IEP PMID:26627607
- Cpeb1 (cytoplasmic polyadenylation element binding protein 1): marker, IEP PMID:26627607
- Cx3cr1 (C-X3-C motif chemokine receptor 1): marker, IEP PMID:21347560
- Prkcd (protein kinase C, delta): marker via orthology, IEA based on PRKCD (Hsa)
- Pten (phosphatase and tensin homolog): implicated, IDA PMID:14525948
- Dbh (dopamine beta-hydroxylase): marker, IEP PMID:19968782
- Tmem67 (transmembrane protein 67): implicated via orthology, IEA based on TMEM67 (Hsa)
- Serpinf1 (serpin family F member 1): marker, IEP PMID:22024088
- Nr1d1 (nuclear receptor subfamily 1, group D, member 1): marker, IEP PMID:24497272
- Nos1 (nitric oxide synthase 1): implicated, IDA PMID:10727442
- Il1b (interleukin 1 beta): marker, IEP PMID:15951934
- Dguok (deoxyguanosine kinase): implicated via orthology, IEA based on DGUOK (Hsa)
- Ddc (dopa decarboxylase): marker, IEP PMID:18457899
- Grk2 (G protein-coupled receptor kinase 2): marker, IEP PMID:16142243; IEP PMID:25469036
- Timp2 (TIMP metallopeptidase inhibitor 2): implicated, IMP PMID:17351970
- Hmox1 (heme oxygenase 1): implicated, IDA PMID:16830363
- Xdh (xanthine dehydrogenase): marker, IEP PMID:10562591
- Angpt2 (angiopoietin 2): implicated, IDA PMID:19070926
- F5 (coagulation factor V): marker via orthology, IEA based on F5 (Hsa) | marker, IEP PMID:2777210
- Cx3cl1 (C-X3-C motif chemokine ligand 1): marker, IEP PMID:21347560

Further genes annotated to more specific terms (1):
Alb

Identifier: DOID:10762
Synonyms: Cruveilhier Baumgarten Syndrome; NCPH
Parent terms: is a hepatic vascular disease
Child terms with annotated genes: esophageal varix (1)
